Phenotype: gorget
Species: Drosophila melanogaster
Database: FlyBase phenotype annotations (phenotypic class, or the anatomical structure affected)
Description: A thin plate-like, bilaterally paired synaptic neuropil domain that protrudes medially from below the inferior clamp to the area between the great commissure and the central body. Its medial tip extends towards the noduli.
Identifier: FBbt:00040039
Synonyms: GOR; supracommissural VMC; VMCs
Parent terms: is a synaptic neuropil domain; part of ventral complex

Genes whose perturbation gives this phenotype (1):
- inc (insomniac): inc<f00285> PMID:38498719
